ATP-dependent peptidase activity
Candidozyma auris, Gene Ontology annotations

Catalysis of the hydrolysis of peptide bonds, driven by ATP hydrolysis.

Identifier: GO:0004176
Parent terms: is a peptidase activity; is a ATP-dependent activity
Aspect: molecular function
Evidence codes: IEA electronic annotation

Genes annotated directly: enables, IEA (5):
- B9J08_001905
- CJI97_002672
- B9J08_002618
- B9J08_001286
- CJI97_005561
